# L-glutamine transmembrane transporter activity

Organism: Escherichia coli K-12
Source: Gene Ontology annotations
Aspect: molecular function
Evidence codes: EXP inferred from experiment; IBA biological aspect of ancestor

Enables the transfer of L-glutamine from one side of a membrane to the other. L-glutamine is 2-amino-4-carbamoylbutanoic acid.

Genes annotated directly (2):
- glnP (L-glutamine ABC transporter membrane subunit): enables, EXP PMID:3027504; IBA
- glnQ (L-glutamine ABC transporter ATP binding subunit): enables, EXP PMID:3027504

Identifier: GO:0015186
Parent terms: is a neutral L-amino acid transmembrane transporter activity; is a L-amino acid transmembrane transporter activity
